Organism: Homo sapiens
Source: miEAA, miRWalk GO mature

microRNAs (40):
- hsa-let-7a-5p
- hsa-let-7f-5p
- hsa-miR-1-3p
- hsa-miR-10a-5p
- hsa-miR-10b-5p
- hsa-miR-122-5p
- hsa-miR-124-3p
- hsa-miR-125b-5p
- hsa-miR-1260b
- hsa-miR-138-5p
- hsa-miR-142-3p
- hsa-miR-148b-3p
- hsa-miR-150-5p
- hsa-miR-155-5p
- hsa-miR-16-5p
- hsa-miR-181a-5p
- hsa-miR-192-5p
- hsa-miR-193b-3p
- hsa-miR-199a-5p
- hsa-miR-215-5p
- hsa-miR-23b-3p
- hsa-miR-26a-5p
- hsa-miR-26b-5p
- hsa-miR-27a-3p
- hsa-miR-30b-5p
- hsa-miR-30c-5p
- hsa-miR-31-3p
- hsa-miR-335-5p
- hsa-miR-33a-5p
- hsa-miR-375-3p
- hsa-miR-421
- hsa-miR-423-3p
- hsa-miR-488-3p
- hsa-miR-615-5p
- hsa-miR-744-5p
- hsa-miR-877-5p
- hsa-miR-9-5p
- hsa-miR-92b-3p
- hsa-miR-93-5p
- hsa-miR-98-5p

microRNA set: GO0005179 hormone activity
